GO term: acetyltransferase activator activity
Species: Bos taurus
Database: Gene Ontology annotations
Description: Binds to and increases the activity of an acetyltransferase, an enzyme which catalyzes the transfer of an acetyl group to an acceptor molecule.
Identifier: GO:0010698
Synonyms: acetyltransferase stimulator activity
Parent terms: is a enzyme activator activity
Aspect: molecular function
Evidence codes: IBA biological aspect of ancestor; IEA electronic annotation

Genes annotated directly (2):
- NAA25 (N-alpha-acetyltransferase 25, NatB auxiliary subunit): enables, IBA
- NAA16 (N-alpha-acetyltransferase 16, NatA auxiliary subunit): enables, IBA

Genes annotated directly: enables, IEA (5):
- BCAS3 (BCAS3 microtubule associated cell migration factor)
- BRPF1 (bromodomain and PHD finger containing 1)
- PDCD5 (programmed cell death 5)
- FNTA (farnesyltransferase, CAAX box, subunit alpha)
- FNTB (farnesyltransferase, CAAX box, beta)
